PMC3751846-pone.0072967.s003.xls-CHP-212 up-SYMBOL
Homo sapiens, Enrichr library Rummagene signatures

Study: PMC3751846
Set type: gene sets mined from supplementary tables of open-access papers
Resource: https://rummagene.com/

Labelled up (1764):
CFAP299, H4C9, SPATA31A7, DERPC, DCUN1D3, AGL, SPATA31A1, UNC13A, GREB1L, FILIP1L, AP1S2, DENND2C, TAPBP, MAGEE1, HCFC2, ANKHD1, THAP2, H2AB2, PDLIM7, GCSAM, EFHD1, SAMD4B, PCDH15, OR8J2, LCN12,
TUFT1, TDRKH, SASS6, PRSS53, OPA3, TMPRSS3, IDUA, TMEM91, ELOVL4, SPATA31A3, STYX, WASHC4, ELMO2, FAM184B, ZNF235, PCDHGB6, CCNT2, SLC25A42, LARP1B, LRRC56, ANXA4, HABP4, RTN3, SYN2, TRPC1,
ZBTB11, CNFN, BRICD5, TRIM51, DEFB103B, CRAT, CAV2, ZSWIM3, PACRG, F8A3, PCSK4, SP4, PRB2, KLF7, DYRK3, SLC24A4, ARHGAP17, JAKMIP2, INHBC, CGB8, SEMA6A, PSG6, CT45A8, DOCK9, SEMA4B,
ADCK5, PSG7, MTM1, ALG12, RASSF2, EMC10, RETREG2, CLSTN1, DIPK1C, ING4, RNF122, KREMEN1, DGKH, MFSD11, ATP2B1, PC, ASIC3, KATNAL2, OSBPL6, CT45A1, BIRC3, CPE, AQP11, PCYOX1, NIPBL,
CPT1B, MAGEA9, AMH, ACBD7, MMP28, TMEM259, GADD45B, FBXO48, ACER2, LMTK2, SPTAN1, LMLN, RNF135, SMURF1, OSGIN1, SERTAD1, NCAPG2, PLSCR4, F8A2, ONECUT2, SH3GL3, ATG16L2, RGS3, PLAA, RHBDF1,
SSX4, CDO1, DCPH1, KIR2DL1, H4C1, MAPT, MAGEA10, SPPL2A, PRH1, H4C15, CDKN2D, SELENON, POMT1, FYN, KIAA1958, ATP6V1G2, PHF1, ABCA3, PKD1L1, NR4A1, H4C16, ATP11B, EXO1, DNAJC1, RBM24,
ZC2HC1A, GRAMD2A, SHC2, PDP1, BMF, CNPY4, BCKDHB, PSG1, TRAPPC6B, EIF1AD, SGPP2, PRDM1, YPEL1, BRD10, TWSG1, SLC9A7, SEPTIN4, FICD, ARRDC4, KSR2, KLF12, NKAIN3, SYNM, H4C6, ROPN1L,
ABCB9, TMEM128, KLHL27, OASL, SOWAHC, RNF19A, PPP1R21, TRADD, IQSEC3, SOAT1, PDE6A, CCDC121, ARHGAP28, MAPK14, IFT22, ZNF322, HDAC4, P2RX4, ARMC2, PIP4K2A, ABTB2, CALCOCO1, GPR37, PNPLA2, BCOR,
ZCCHC12, HCN2, TBC1D24, CCDC33, ATXN2L, NEK11, URB1, TTLL1, USP48, TRIM51G, AKAP11, IBSP, CSRNP2, SLC5A10, ARRDC3, MAGEA9B, HIP1R, LGALS3, MYH13, ZNF471, RHPN1, MINDY2, P3H1, CASP6, ABHD18,
CAPN10, RHPN2, PLEKHO2, RMDN1, UNC5B, UNC45A, ITGB4, ALPI, GLCCI1, HARBI1, NIT1, SH3GL2, POFUT3, SP140, ZNF451, CTSL, MAG, KANSL1L, ATG2B, MAGEA3, ABTB1, LIFR, DNAAF9, TEX55, SNPH,
RP2, HOXD11, LIF, ATP8B2, PRDM2, LYST, FBXW10, C2CD4C, TOM1L2, DGKA, UBTD2, MAP3K14, NUDT18, HOOK3, WASF3, DEPDC7, AKAP13, SYNE2, BEND6, KIR3DP1, AHCYL2, SNAP23, DUSP23, SIRT7, ULK1,
MPI, TPRN, GDE1, CFAP58, SLC25A51, MGAT4A, STXBP1, AASDH, OTUD3, ZBTB8A, CFC1B, PTK6, CKB, SULT1A2, CDC14C, CDK16, RABIF, CDC14B, OMG, RIPOR2, OS9, HSDL1, ADPRM, NXF1, FOXD4L1,
EOLA2, OR2A1, PLCH2, SYT15, KCTD18, FKRP, RPS29, ARSA, SRGAP2, PITPNA, RUSC2, GOLM2, AXDND1, HK1, CACNA1S, H3C14, PHYH, NTM, SLC16A2, H4C14, SSX4B, HEXD, POLR2M, SIRT5, PDE6D,
HSFY2, FGD6, PYCR3, ZHX3, SPRTN, PSAPL1, ZRSR2, ZNF606, PTPN22, TPST2, USP2, RNF32, ATF6B, FGB, HELZ2, SPARCL1, COL6A3, G3BP1, NOXO1, RAB3IP, LCE3C, PIK3CB, BNIPL, PCSK5, NDST2,
PRB4, FAM209B, RALGPS2, CYB5D2, IL6ST, GRB7, NETO1, TMEM169, BCL6, MAGEB6, CT45A7, EXOC3L1, GKN1, FAM89B, ADARB1, OLFM1, PIAS3, PLD2, GPC5, LRP6, UST, CHMP7, PDE5A, NFX1, ZFAND2B,
TRIM64C, IFNA8, HDAC6, SOX11, PTPN6, RRM2B, SLC25A27, DUSP14, GPC1, HLA-DRB1, SLC26A6, RARRES1, KCMF1, CYP1B1, BORCS6, PMM1, KIR2DS1, PLCB1, MIGA2, TERF1, MCMDC2, MICALL2, ROGDI, ACO1, FOXP4,
PLA2G10, SPDYE4, MAPK1IP1L, CNNM3, SDK1, CIRBP, HYCC1, RPS6KA3, KCNK12, MUC3B, PPP1R12C, HLCS, CASP9, GXYLT2, NUTM2A, RNASE10, FAM199X, CGB7, MEGF8, HEMK1, ADAMTSL5, H2AB1, TOLLIP, SYNJ1, CC2D1B,
TP53INP2, ALDH4A1, SEZ6L2, ZXDC, ZNF124, FBXL3, CDIP1, KIR2DS4, ZNF136, BSN, ASB7, CFAP206, GCH1, ANKRD24, ZMAT5, SNRNP35, ARL15, GPM6A, GLUL, PKD2, KIR2DS2, LAMP2, PAPOLG, RCE1, SORT1,
CGB3, CRACR2B, SLC35G5, CHAT, OR1S2, BABAM2, AMACR, ELAC1, H4C4, CCNYL3, SLC22A17, SEPTIN10, GRK4, BLVRB, HEMK2, KIR2DS3, APBB2, HSPA4L, SFMBT2, CSF3R, TIGIT, RTN4RL2, MS4A1, H4C12, PHC3,
TSPAN31, PLEKHF2, DDX31, SRR, KIAA1549L, ROCK1, ST3GAL3, ALB, DCTN6, LACTB, NFKB2, PABIR1, BBS7, ZCCHC18, SIDT2, FAM131A, TESMIN, MPV17L2, EVI5L, IL36B, PFKFB2, PDE3A, CDH6, AADACL2, TAAR1,
SBK1, CRYGS, RRBP1, CIITA, ESM1, OR5L2, TANK, AMOTL2, ASPHD1, ZC3H10, RNF215, PPIG, TAF1C, TPPP3, CGB2, TRIM69, FRYL, RSRP1, FBXL7, SYN1, TRPM4, SLC43A2, CARS1, SMAD5, SSX5,
ZYG11B, SKAP2, SLC25A20, WDR97, BMX, LRRC75B, OSR2, VPS16, MAPRE3, UEVLD, SOX21, CNTROB, CCDC92, AKTIP, PDCD10, FZD9, ZNF852, TAF6, CCDC126, JUN, TAX1BP3, KRABD5, DNAI7, PLCL1, ARL6,
DISP2, MST1L, RSPH4A, CYB5R4, TRIM49C, OR1E1, ZER1, PIP4P2, MLLT3, GARNL3, CNP, MAP1LC3B, CCL23, CEP85L, SLC22A25, SGSM3, LRRC73, CEACAM3, IQCN, SNAPC2, ZBTB7A, CT55, BLTP2, GPX5, GNAI1,
DRC7, TSTD1, HMX2, POFUT4, CCNG2, CEACAM6, TMEM158, TRIM64, GP6, HEATR5A, ADAM23, ZNG1F, TBC1D22A, KCNH3, ACYP2, PAK5, AP1G2, KLHL29, CACNA1C, H2AC20, LYSMD3, NRBP1, H1-0, LPXN, LSS,
COL11A1, NME8, SLC9B1, CCS, BBS12, AMY1A, P2RX1, ARMC5, CDPF1, SPATA31C1, AKR1C4, ALG6, PTGER3, CT45A9, OR1E3, SPRN, ADI1, IDS, CILP, DNAJB2, MAP7, FRRS1, ROBO1, OPHN1, MAPK8IP3,
ZNF670, GET4, BCL7C, GPR179, SLC30A3, ABCF3, SCYL3, NELL2, FHIP1B, ABCC10, ADGRL3, LRIF1, MED14, RALGPS1, CRYL1, OR4D1, CFP, VPS37A, INA, GDF6, H2BC5, SERPINB1, RNF103, RSF1, GGA1,
LALBA, CAPN5, PIGH, HAP1, DZANK1, LUM, DHX9, SLCO3A1, BNIP3L, ADAMTS7, DEFB131B, APOC2, PCLO, PAPSS1, BSDC1, ARMC12, VAT1L, AMY1C, DOP1B, WIF1, ALDH3A2, CADM2, SSX3, MOB1B, PYGO2,
SPN, BEX4, KCNK3, RAPGEFL1, LATS2, USP53, IGSF8, ATOH7, BAALC, DAG1, SLC25A3, CTSK, PBRM1, SLAMF7, DMXL2, FBXO42, MIEN1, A1CF, STIM1, DDR1, AKR1C3, RAP1A, DEFB103A, DHRS2, FBXO38,
CEP250, CT45A6, ZNF354C, KIAA0319L, MAP3K8, SPATA31E1, EFNB1, EXT2, H1-1, AKR1C1, ICOS, SHF, RHBDD2, MBOAT2, GCLM, CYTH2, TULP3, ZNG1C, TSPAN13, H3C2, CEP104, PPM1B, MANBAL, AASS, INCA1,
MARCHF11, PPP3CA, FOXD4L4, ZNF880, MIDN, SSX8P, MAGEA2B, TADA2A, ANKRD44, ATRN, CPNE7, H2AC18, H6PD, SRD5A3, RABL2B, RGP1, GRIP2, ATP8A1, FGF18, SORCS1, LNPK, CHST4, SMTN, SLAIN1, MC4R,
HERC1, COG5, KIF27, CLIC4, GRIK1, GCOM1, ACAD8, CLK1, FKBP1B, CGNL1, EMX1, LMBR1L, KLHL7, RMP64, GCNT2, HLA-DRB4, SLX4, IZUMO1R, ZNF182, MYNN, ELP4, INSL6, OCEL1, SNX24, ZNF607,
KITLG, SOCS1, CCL15, AMFR, KIR2DS5, CDC73, CEACAM4, IFNA5, KIF5C, ABCG1, INPP4A, REC8, ENTPD8, DEFB131A, BDNF, OR2Z1, HEXIM1, CLRN1, PKDCC, KIR2DL5A, CNIH2, MTMR3, TMEM44, TOR1AIP2, TTC22,
CHKA, NFASC, TRMT44, MARVELD2, KAT2B, H4C8, IFNA7, NAIP, MBD1, MYO1D, PDE6B, CXCL12, SPTBN5, CA13, ZNF474, ZC3H11B, SDCBP, CEACAM5, UBE2A, ENTPD3, PDPK1, DNHD1, IL1RAP, OSBPL2, CDA,
TLCD1, ZNF274, DACT1, CT45A3, PCDHB9, CDK11A, GREM1, LAMA1, OR56A3, CCNB1IP1, TPM1, SSX2, LCE3A, NANOS1, ZNF334, GGA3, FOXD4, FCHO2, SLC35A1, SSX2B, MTRES1, TRIM7, WBP11, TRAPPC2, H4C11,
RSU1, SIK1, SIK2, EOLA1, FABP5, PCDH7, DNAH14, SAT1, ZKSCAN7, CT45A10, GRIN1, CGB1, ETAA1, PLPP2, ITPR2, NGDN, VASP, H1-10, MAP9, IQGAP1, CYP2R1, TUBE1, SLC8B1, VPS53, KLF2,
ALOX15, CCAR1, NCAM1, LRP1B, IFNA10, SUMO1, C1GALT1, TRIM49D1, KHK, TRIM49B, NEU1, LSP1, OSBPL11, HECA, MAGEA12, FUBP3, KIR2DL5B, PEMT, COL17A1, PDZRN3, ORAI1, TRAF6, FBXO15, PCDHGA5, H3C13,
PHLPP2, CDH9, BTD, COMMD8, LAD1, SATB1, TM6SF2, FGFR1, HAL, GRHL3, GIT2, TMEM50B, SIRT2, PSG3, PAPSS2, HNRNPA1L2, CISH, NFS1, PCDH11Y, H3C15, PLD1, SSX1, PLCG1, KIR2DL2, TRAPPC9,
TDP2, PEX11G, PCDH11X, MAPK4, NUTM2E, TUBG2, NFATC2IP, CDK11B, MEF2B, CROT, CORO1B, FARP1, TRIM43B, KCTD1, LCE3E, PRRG2, COL23A1, LPAR2, POLM, PRMT2, SLC30A5, TNFSF9, ZNG1E, LRCH4, MYO6,
KIF1A, SERPINI1, CLIP2, RETREG1, ZSCAN22, CDV3, CCN1, TUBGCP6, EAF2, KLRC4-KLRK1, SEMA4F, HM13, TMEM191C, GAB1, PNPLA8, KIR2DP1, SPATA31C2, PLA2G5, ACOT6, CAMK2B, HBEGF, CSF2, GALNT10, PRXL2B, CLCN6,
ADGRG3, BCLAF3, RHPN2P1, SNORC, VSIG4, CT45A5, CGB5, PLEC, NIN, TUSC3, PTK7, PTPRU, CARHSP1, SLC38A10, HOXB6, FAM177A1, MARCHF2, MEIG1, CREG1, MIB2, BBLN, MACO1, STRADA, CR1, DYDC1,
ANKZF1, LHB, SSX7, FOXD4L3, CLEC2D, TRIM43, SLC35G4, TRIM49, TBC1D8, NXPH4, MED7, PRH2, TRIM64B, ARMH4, HDGFL1, CLDN20, OGDH, SYT15B, DHX57, SPTSSB, H2AC4, MAGEA6, POLD4, DDHD1, UFSP1,
SLC26A2, KIR3DL3, ZNF688, ZNG1B, GTF2H2C_2, GPRIN1, OR8J3, YY1AP1, FRMD5, CCNYL1, TBC1D17, TMEM127, SCRIB, SOCS6, ATG10, SP140L, TM7SF2, HOXC6, VPS26A, NSD2, CCDC88A, AFTPH, NECTIN3, ERMAP, RSPH3,
ZNF484, CLEC4A, GTF2H2C, NUDT15, FOXD4L6, CFAP36, GUCA1B, BTG1, PJVK, SERPINE2, PRRT3, NQO1, SLC2A10, CCDC89, ZNF268, RNPC3, WDR25, ZNF420, SHBG, RAB24, TP53INP1, IL18BP, ZBTB1, FBXW10B, LBH,
LY86, H2BC18, WDR47, TSC22D1, ALDH6A1, NHSL3, ATAT1, TELO2, PDPK2P, DNM3, BACE1, CTR9, ERGIC1, HAPLN1, STARD4, DRC2, RAE1, POSTN, TRIM49D2, AHNAK2, CCDC116, OPN3, MAN1A2, CDK10, TSNAXIP1,
ADAMTSL4, TBC1D20, GSN, LRRC28, EZH1, IGIP, NRIP3, H4C3, ITGA3, KLK11, MAGED2, SLC38A12, DENND1C, SIT1, OR5D18, IFNA6, B3GLCT, CT45A2, AGFG2, NMT2, PRKAG1, F8A1, DEFB128, TANC2, PI15,
SLC12A4, TSPYL2, RBM4, INPP5A, STOX1, DIO3, MAPK8IP2, LAMTOR3, CCSER2, H2AB3, SRSF11, GBF1, NPC1, TBX19, MAGEA1, CCN2, SLC12A2, ARHGAP44, LCA5L, DUSP18, PSRC1, VDR, POLR2A, MRNIP, KNL1,
STK38, FUCA1, IFNA17, ARHGAP35, NPHP4, PUS1, METRNL, CYP4F3, OR1S1, FYRD1, RALGAPA1, CHTF8, MATN2, STK32C, FLVCR2, FAM149B1, IFNA4, GDF10, PCGF3, ANKHD1-EIF4EBP3, STX7, PNMA1, COLQ, FZD4, MAP1LC3B2,
PPM1K, TRIM23, SDS, PRAF2, GTF2A1, KIR3DL2, KIFC2, NMRAL1, FANCD2OS, SIRT4, REEP6, GPR137C, SLC35G6, CENPI, RFESD, MAPK11, CHSY3, STX5, ALPG, ASRGL1, RFX2, MST1, NSF, KCTD11, MUC3A,
RPL10L, QSOX1, BORCS8-MEF2B, ABHD3, MBLAC1, UBE2H, CDK5R1, AKT3, SRSF3, HNRNPH1, HEYL, GCA, IL33R, MKNK1, RAB33B, SRCAP, ADAMTS20, SBNO1, GABRA5, ASB6, ARSK, SPAST, FBXL2, SMC1A, WTAP,
ADCY1, UNG, NDRG1, N4BP2L1, ARL4A, NKAP, APLP1, NHERF1, ZSWIM5, PTP4A3, TPK1, HOMEZ, PCDHA9, TTLL3, COX15, ALPP, PCDHB6, GON4L, CD68, MFSD12, CABYR, DCUN1D2, TANGO2, MSANTD2, FBXO3,
LAMB2, ZC3H7A, DNAJB14, BAIAP2, TRIM60, TST, AGTPBP1, KATNBL1, SIPA1L3, CPLANE1, MRAS, TMEM176A, PSKH1, MPND, SWT1, GRK6, SPAG1, TCAF1, KIR3DL1, ZNF641, ZSWIM6, ACTA2, CTSV, NAGK, HUS1,
WDR49, MYZAP, WDR33, TMEM263, SMC3, C1QTNF3, DPYSL3, MAGEA4, FLNA, EGR1, LSM11, CNGA3, UBE2R2, PARD6A, ATP7B, SLC48A1, RHOB, ZNF493, PCNX2, SYT11, FREM2, VAMP1, HFM1, SLC25A24, PCDH9,
SENP8, MARCHF3, FOS, PINK1, MAPK7, GSTZ1, RETSAT, TMEM207, H4C2, USP11, H4C5, PTGER4, VWA3A, MIER2, TBC1D2, HLA-DRB3, HNRNPA1L3, COL18A1, COL24A1, TXNRD1, DCXR, TTC23L, ENPP4, JAK1, KIDINS220,
KCNMB4, SBSPON, F8, NPHP3, SNN, ARL6IP1, NUTM2G, SNX29P2, DGKQ, PRB1, KPTN, HMGCL, NOC4L, WDR7, HECTD4, ABCA5, SKIL, MAGEA11, ANO9, STAT3, ZNF18, SUSD6, SGTB, GAREM1, FBXW12,
TBC1D10A, CTNNBIP1, LIN7C, TP53I11, EPB41L5, SLC1A7, EGR2, SLC35G3, OR4N5, CLCA1, SPSB3, LIPF, FOXD4L5, MED11, SLC66A3, GCDH, PPIL2, ATG12, RGS1, TMEFF2, HDAC9, ATG4A, HSFY1, CRCP, DPP8,
SETD4, STAT1, MIA3, TENT5C, IFNA14, WHAMM, CEACAM7, GNAT1, KDM8, ATP5ME, MET, HGSNAT, PCDHB10, LEP, EPHX1, CCNYL2, AURKC, PKD1, TAB3, CRYBG3, ROBO2, SH3GLB2, SMIM29, PABIR3, RCBTB2,
MAGEH1, KLHL28, SFXN5, SAXO6, ITPR1, SPATA31A5, INPP5K, HSPA13, FAM114A2, ABCC6, SEMA6C, MYRIP, DPY19L4, KIR2DL4, RUBCN, RHOU, BCL2L12, ZNF385A, PAQR8, SLC25A52, SLC35A5, SSX9P, H2BC11, CPEB1, SLC41A2,
ABCD3, MED13L, ARHGEF10L, H1-2, SHISA2, FLCN, NUDT7, ENTPD4, PRM3, NCOA1, RASL11B, SH2D5, CALB2, CBLN1, PITPNC1, ATP4B, H2AC19, TRIM50, SPTLC2, ARFGEF1, GPATCH2L, DSEL, CD8A, PPP2R5B, RSPH6A,
H2AJ, SH2D1B, HHLA1, RNF24, HOXA6, ADD1, GRIK2, METTL25B, KIR3DS1, PLEKHG5, RASSF1, RELL1, DGAT1, OTUD1, OTUD5, IFNA16, PHF20L1, KLRK1, ZNG1A, EFR3B, WAS, MXD1, UNC119, NUTM2F, ZBTB35,
NXNL2, CYTL1, NAA25, FLRT1, PAG1, DDAH2, SLC22A9, PRKCZ, CCHCR1, RPS6KA6, GPR65, LIN7B, WSB1, USE1, YIPF2, CHCHD7, MOSPD2, DOP1A, APOBEC4, ZNF385C, GAN, DNM2, SELENOM, DIPK2A, LAGE3,
ALDH8A1, TMEM175, STIM2, XKR6, BCR, HIPK1, ABCC3, CCNDBP1, MEGF9, SNX29, TAF1D, SLC16A4, TMOD2, HELQ, APOLD1, MRC2, BMP2K, LYSMD4, ATR, FANCB, TP63, MYO9A, ZFYVE1, ANKDD1A, FNBP1,
RHBDL2, NFIL3, ADCY6, PDK3, SLC10A7, TXNIP, SSX6P, AMY1B, DRC3, MAGEA2, SMPD1, APH1B, GOSR2, BCL10, FMOD, TSC22D3, ARHGEF17, JHY, B3GNT2, RAPH1, GPR107, ARMCX3, ANKRD22, MAP3K3, EML1,
AKR1C2, AMY2B, MAP1A, RPS6KA2, NFKBIZ, ABCA6, FBXL14, TLN2, TUT4, PPP4R3A, LIN37, KLHDC10, FABP5P3, DAPK3, OR5L1, PAK4, KCTD21, HGD, HNRNPA1, HYDIN, SLC2A5, NDEL1, ATXN1L, PRB3, CLGN,
FAM209A, IFNA21, RAB6B, TMEM63B, SYT10, CTHRC1, SRPK2, FGFR3, FMN2, TSPAN12, BAG4, PLXNA3, ADIPOQ, HTT, RABL2A, PSG9, LRPAP1, HLA-DRB5, MMP20, KMT2C, GALNT3, GKAP1, STOML1, ZDHHC14, NUTM2D,
NUTM2B, ST18, IFNAR2, GDF9, EXOSC1, TNKS, CEACAM1, PHF3, LARGE1, BAX, ZNF654, IL24, CFC1, CSRNP1, KLF5, CD82, GLCE, CAPZA1, ATL1, UNC13B, CSRP2, SESN3, SLC26A11, CREB1, TMEM191B,
QTMAN, RNASE4, GARRE1, CAMK2D, SPOCK2, CR1L, NUDT21, VRK3, ZNF600, DNAAF3, CDCA2, OSTF1, MAGEB6B, HBS1L, GTF2H2, ING1, SPATA7, STARD5, DOCK5, CLEC12A, PSG8, KDM3A, YTHDC1, TRIM77, ARHGAP23,
AMY2A, PGAP6, IFNA13, ZNF346, ANO10, ZC3H11A, APCDD1, SMIM14, MOSPD1, ICA1, HES6, IFNA1, AIM2, GLE1, TJP2, SPPL2B, SEPTIN8, EEIG2, KDM4A, SLC22A10, SULT1A4, KIF1C, AZIN1, SULT1A1, CREBRF,
SLC4A8, CCR2, DAPK1, RETREG3, OR2A42, RTEL1, MYBL1, APLP2, CYP2U1, CCPG1, FAM234A, SLC40A1, MGA, ROR1, CBY1, MAGEA8, MTFR1L, SMAD1, CNOT7, TNFRSF19, LGMN, NVL, DIP2A, NLRP12, ZFR2,
SH3BGR, PLP1, VASN, EIF5, LMBRD2, PTPRA, ADPRHL1, CHPF, IFNA2, PLCG2, RDH10, AFAP1L1, MILR1, DAAM1, ABHD15, PNRC2, SULT1A3, CFAP184, GPATCH1, SORCS3, H2AC8, ZRSR2P1, SPATA31A6, S1PR3, RFK,
CFAP74, DNMT3B, KBTBD3, ADAM10, ZNF655, AMZ2, RRAGC, RFPL4B, CCDC125, EDAR, AP2A1, H4C13, WDR91, CDC25C, HAGH, LCE3B, PSG4, CHI3L1, RUNX1T1, SEMA5B, ELAPOR2, UBE2V2, KIR2DL3, POGZ, CYTH3,
GAS2L3, CDAN1, CACNG4, GJA10, TCF19, DAPL1, IRF7, LCE3D, CENPC, ESYT2, LTA, RBM3, PSEN1, ING3
